Organism: Xenopus tropicalis
Source: Gene Ontology annotations
Aspect: biological process
Evidence codes: IBA biological aspect of ancestor; IEA electronic annotation

Genes annotated directly (2):
- klkb1 (kallikrein B1): involved in, IBA
- plat: acts upstream of or within, IEA | involved in, IBA

GO term: plasminogen activation
The process in which inactive plasminogen is processed to active plasmin. This process includes cleavage at an internal Arg-Val site to form an N-terminal A-chain and C-terminal B-chain held together by a disulfide bond, and can include further proteolytic cleavage events to remove the preactivation peptide.
Identifier: GO:0031639
Synonyms: cleavage of plasminogen to plasmin
Parent terms: is a zymogen activation
